Organism: Arabidopsis thaliana
Source: Gene Ontology annotations
Aspect: molecular function
Evidence codes: IBA biological aspect of ancestor

Genes annotated directly (2):
- AT4G20330: contributes to, IBA
- AT4G21010: contributes to, IBA

GO term: TFIIH-class transcription factor complex binding
Binding to a general RNA polymerase II transcription factor belonging to the TFIIH complex, one of the factors involved in formation of the preinitiation complex (PIC) by RNA polymerase II.
Identifier: GO:0001097
Synonyms: TFIIH-class transcription factor binding
Parent terms: is a RNA polymerase II general transcription initiation factor binding
